type 2 immune response
Homo sapiens, Harmonizome dataset GO Biological Process Annotations

An immune response which is associated with resistance to extracellular organisms such as helminths and pathological conditions such as allergy, which is orchestrated by the production of particular cytokines, most notably IL-4, IL-5, IL-10, and IL-13, by any of a variety of cell types including T-helper 2 cells, eosinophils, basophils, mast cells, and nuocytes, resulting in enhanced production of certain antibody isotypes and other effects. (Gene Ontology, GO_0042092)

Link: http://amigo.geneontology.org/amigo/term/GO:0042092
Set type: biological process
Association: gene-biological process associations from curated gene annotations
Measurement: association by literature curation

Genes (5):
- IL4 (interleukin 4)
- BCL6 (BCL6 transcription repressor)
- IL18 (interleukin 18)
- IL10 (interleukin 10)
- IL33 (interleukin 33)
